# pancreatic cancer

Organism: Homo sapiens
Source: Enrichr library OMIM Disease
Set type: genes associated with a disease
Resource: http://www.omim.org/downloads

Genes (11):
- CDKN2A (cyclin dependent kinase inhibitor 2A)
- KRAS (KRas proto-oncogene, GTPase)
- MANF (mesencephalic astrocyte derived neurotrophic factor)
- TP53 (tumor protein p53)
- BRCA2 (BRCA2 DNA repair associated)
- ST11 (suppression of tumorigenicity 11 (pancreas))
- RBBP8 (RB binding protein 8, endonuclease)
- PALLD (palladin, cytoskeletal associated protein)
- SMAD4 (SMAD family member 4)
- ACVR1B (activin A receptor type 1B)
- STK11 (serine/threonine kinase 11)
